Set: PMC5053787 F1
Species: Homo sapiens
Database: Enrichr library PFOCR Pathways 2023
Study: PMC5053787
Set type: genes read from a pathway figure of a published paper
Resource: https://pfocr.wikipathways.org/

Genes (12):
- C1RB
- C4A (complement C4A (Chido/Rodgers blood group))
- C5 (complement C5)
- TCN1 (transcobalamin 1)
- C4B (complement C4B (Chido/Rodgers blood group))
- C1S1
- C1S (complement C1s)
- C1S2
- MASP2 (MBL associated serine protease 2)
- C3 (complement C3)
- C1R (complement C1r)
- C1RA
